Organism: Homo sapiens
Source: miEAA, miRPathDB Reactome mature

microRNAs (19):
- hsa-miR-30c-5p
- hsa-miR-4524a-5p
- hsa-miR-15b-5p
- hsa-miR-548ad-3p
- hsa-miR-6853-3p
- hsa-miR-195-5p
- hsa-miR-3935
- hsa-miR-922
- hsa-miR-215-5p
- hsa-miR-646
- hsa-miR-92a-3p
- hsa-miR-6760-5p
- hsa-miR-30a-5p
- hsa-miR-34a-5p
- hsa-miR-503-5p
- hsa-miR-16-5p
- hsa-miR-4524b-5p
- hsa-miR-193b-3p
- hsa-miR-15a-5p

microRNA set: Golgi-to-ER retrograde transport
